regulation of meiotic cell cycle
Drosophila melanogaster, Gene Ontology annotations

Any process that modulates the rate or extent of progression through the meiotic cell cycle.

Identifier: GO:0051445
Synonyms: meiotic cell cycle modulation; meiotic cell cycle regulation; modulation of meiotic cell cycle progression; regulation of meiotic cell cycle progression; regulation of progression through meiotic cell cycle
Parent terms: is a regulation of cell cycle; is a regulation of reproductive process
Regulates: regulates meiotic cell cycle
Child terms with annotated genes: regulation of meiotic nuclear division (6); positive regulation of meiotic cell cycle (6); negative regulation of meiotic cell cycle (7)
Aspect: biological process
Evidence codes: IMP mutant phenotype

Genes annotated directly (5):
- elgi (early girl): involved in, IMP PMID:18927152
- endos (endosulfine): involved in, IMP PMID:18927152
- mtrm (matrimony): involved in, IMP PMID:18052611
- Nup44A (Nucleoporin at 44A): involved in, IMP PMID:21521741
- twe (twine): involved in, IMP PMID:18927152

Further genes annotated to more specific terms (14):
- Brca2 (BRCA2, DNA repair associated)
- mio (missing oocyte)
- pch2 (pachytene checkpoint 2)
- Iml1 (Increased minichromosome loss 1)
- stg (string)
- Nprl2 (Nitrogen permease regulator-like 2)
- Rca1 (Regulator of cyclin A1)
- gwl (greatwall)
- Mos (Mos oncogene)
- mTor (mechanistic Target of rapamycin)
- Hus1-like (Hus1-like)
- Myt1 (Myt1)
- dap (dacapo)
- Mps1 (Monopolar spindle 1)
